Experimental Arthritis
Mus musculus, Rat Genome Database disease ontology annotations

ARTHRITIS that is induced in experimental animals. Immunological methods and infectious agents can be used to develop experimental arthritis models. These methods include injections of stimulators of the immune response, such as an adjuvant (ADJUVANTS, IMMUNOLOGIC) or COLLAGEN.

Identifier: DOID:9002457
Synonyms: Adjuvant Arthritis; Arthritis, Adjuvant-Induced; Collagen Arthritides; Collagen Arthritis; Collagen-Induced Arthritides; Collagen-Induced Arthritis
Parent terms: is a arthritis; is a Animal Disease Models
Evidence codes: EXP inferred from experiment; IAGP association of genotype and phenotype; IDA direct assay; IEP expression pattern; IMP mutant phenotype; ISO sequence orthology

Genes annotated directly (239):
- A2m: ISO PMID:6163339
- Abcb1a: ISO from CTD PMID:17827786; ISO PMID:17827786; ISO PMID:19152228
- Abcc6: ISO PMID:22974786
- Abcg2: ISO PMID:19152228
- Acan: treatment, ISO PMID:25821409
- Ace: ISO PMID:20213806
- Acsl1: ISO from CTD PMID:18988084
- Acsl4: ISO from CTD PMID:18988084
- Acsl5: ISO from CTD PMID:18988084
- Adam10: ISO PMID:23897050
- Adam17: ISO PMID:23897050
- Adipoq: ISO PMID:19026984; ISO PMID:21681567; ISO from CTD PMID:23326410
- Adk: ISO PMID:11160636
- Ahcy: ISO PMID:11123369
- Ahr: ISO from CTD PMID:25194622; ISO PMID:26221077 | exacerbates, IMP PMID:27032495
- Akt1: treatment, ISO PMID:22391142
- Alb (albumin): ISO from CTD PMID:20472598
- Alox15: IMP PMID:19675173
- Anxa1: IMP PMID:23267026; ISO PMID:10403283
- Anxa2: ameliorates, ISO PMID:24819400
- Aoc3: ISO PMID:16947396
- Apoa4: ISO PMID:10892728
- Arrb1: ISO PMID:20965243
- Arrb2: ISO PMID:20965243
- Atf3: ISO from CTD PMID:40010574
- Atic: ISO PMID:17408934
- Bax: ISO PMID:21199477 | treatment, ISO PMID:22978269
- Bcl2: ISO PMID:21199477 | treatment, ISO PMID:22978269
- Bdkrb1: ISO PMID:15001555
- Bglap: IEP PMID:21406003
- Btk (Bruton agammaglobulinemia tyrosine kinase): treatment, IMP PMID:22228807; ISO PMID:32083858
- C3: IMP PMID:20051658 | treatment, ISO PMID:7347767
- Cabin1: ISO PMID:22275266
- Calca: ISO from CTD PMID:16690336
- Cat: ISO from CTD PMID:22450443
- Cbl: treatment, ISO PMID:16984225
- Cblb: ISO PMID:16984225
- Ccl2: ISO PMID:17052673; ISO PMID:18292571; ISO PMID:18726678 | treatment, ISO PMID:24583103
- Ccl3: ISO PMID:17052673
- Ccl5: ISO PMID:17052673; ISO PMID:9637726
- Ccl7: onset, IDA PMID:17178563
- Ccn1: ameliorates, ISO PMID:27653023
- Ccr1: IEP PMID:18608173; ISO PMID:14674010
- Ccr2: ISO PMID:16320322
- Ccr5: ISO PMID:14674010 | treatment, ISO PMID:22289897
- Cd28: ISO PMID:18601859
- Cd4: treatment, IMP PMID:15479897; ISO PMID:12010568
- Cd40: IMP PMID:20435931
- Cd40lg: IMP PMID:7689748; ISO PMID:22611405 | treatment, ISO PMID:27218142
- Cd44: ISO PMID:8639178
- Cd46: ISO PMID:21852528
- Cd59a: resistance, ISO PMID:14519760
- Cd59b: ISO PMID:14519760
- Cd69: ISO from CTD PMID:12882836
- Cd80: IDA PMID:22004797
- Cdc42: IEP PMID:21266780
- Cdkn2a: treatment, ISO PMID:10395320
- Cfh: IDA PMID:19828624
- Chit1 (chitinase 1): treatment, ISO PMID:35094663
- Col2a1 (collagen, type II, alpha 1): ISO from CTD PMID:16200597
- Cp: ISO PMID:19205849; ISO from CTD PMID:19330884
- Cpox: ISO PMID:9173682
- Crhr1: ISO PMID:17550594
- Crp: ISO from CTD PMID:19330884
- Csf1 (colony stimulating factor 1 (macrophage)): ISO PMID:32510872
- Csf1r: treatment, ISO PMID:18434589
- Csf3: treatment, ISO PMID:12742377
- Csk: ISO PMID:10411542
- Ctla4: ISO PMID:7543497 | treatment, ISO PMID:22354915
- Ctsb: ISO PMID:17195213
- Ctsk: ISO PMID:15353610
- Ctss: IMP PMID:21439785
- Cx3cl1 (C-X3-C motif chemokine ligand 1): ISO PMID:11465708
- Cx3cr1: ISO PMID:11465708; ISO PMID:17123734
- Cxcl1: ISO PMID:19096963
- Cxcl5: severity, ISO PMID:10358204
- Ddr2: ameliorates, IMP PMID:24819400
- Dhodh: ISO PMID:15182735
- Dnase2a: EXP from CTD PMID:20974942
- Dnmt1: ISO from CTD PMID:25194984
- Drd1: ISO PMID:23762129 | treatment, ISO PMID:23762129
- Drd2: ISO PMID:23762129 | treatment, ISO PMID:23762129
- Edn1 (endothelin 1): IEP PMID:22249931
- Egfr: ISO from CTD PMID:7589090
- Esr1: treatment, IDA PMID:20112355
- Esr2 (estrogen receptor 2 (beta)): ISO PMID:16269464
- F2: IMP PMID:21436072
- F2r: severity, IMP PMID:19674841
- F2rl1: IMP PMID:12511586
- Fasl: treatment, ISO PMID:22354915
- Fcgr1 (Fc receptor, IgG, high affinity I): EXP from CTD PMID:12875993; ISO PMID:16670289; ISO PMID:32510872
- Fcgr2b: IDA PMID:23341540
- Fcgr3: IMP PMID:16623928 | onset, IMP PMID:18354234
- Fgf8: ISO PMID:18699993
- Fgfr1: IMP PMID:22833219
- Flt1: IMP PMID:19180491
- Flt3 (FMS-like tyrosine kinase 3): ISO PMID:10857786
- Fos: treatment, ISO PMID:24186846
- Foxp3: ISO PMID:23643080 | treatment, ISO PMID:29264841
- Gja1: ISO PMID:23165424
- Gli1: treatment, ISO PMID:25821409
- Gpi1: ISO PMID:23911657
- Grin1: ISO PMID:24206074
- Grin3a: ISO PMID:24206074
- Grk2: ISO PMID:28653218 | disease progression, ISO PMID:28349925 | treatment, ISO PMID:28631356; ISO PMID:29473135
- Grn (granulin): IMP PMID:21393509
- Gsk3b: ISO from CTD PMID:16713974
- Gusb: treatment, ISO PMID:827200
- H2-Eb1: ISO PMID:19950279; ISO PMID:21665435
- Havcr2: ISO PMID:25264706
- Hc: IDA PMID:20975959; ISO PMID:12355496
- Hdac6 (histone deacetylase 6): treatment, IMP PMID:23541634
- Hif1a: treatment, ISO PMID:21679445
- Hmgb1: ISO PMID:12384917
- Hmgcr: IMP PMID:17119970
- Hp: ISO PMID:12801280; ISO PMID:15899029
- Hspd1: ISO PMID:10882416; ISO PMID:15529360
- Ifng: IMP PMID:7774621; ISO PMID:12412757; ISO from CTD PMID:19203382
- Igf1: ISO PMID:19246225
- Igfbp3: ISO PMID:14642797
- Ikbkb: IMP PMID:19652024 | treatment, IMP PMID:21087862
- Ikbkg: treatment, ISO PMID:16684367
- Il10: ISO PMID:15270736; ISO PMID:19169271; ISO PMID:19193354; 1 more | treatment, ISO PMID:22052031; ISO PMID:23140046
- Il13: ISO from CTD PMID:10444273; ISO PMID:17665443 | treatment, ISO PMID:11860705
- Il15: ISO PMID:20188418
- Il17a: IMP PMID:20925596; ISO PMID:20925596; ISO from CTD PMID:20974942; 1 more | treatment, ISO PMID:21194185; ISO PMID:30851579
- Il17f: treatment, ISO PMID:30851579
- Il18: ISO PMID:15147345 | disease progression, ISO PMID:19096963
- Il1a: ISO PMID:19169271; ISO PMID:20379758
- Il1b: ISO from CTD PMID:19330884; ISO PMID:21557995; ISO PMID:23140046 | treatment, ISO PMID:24028507; ISO PMID:29408684
- Il1rl1: ISO from CTD PMID:20472598
- Il1rn: IMP PMID:22267332; ISO PMID:10921508; ISO PMID:15270736; 1 more | treatment, ISO PMID:12727108
- Il2: ISO PMID:19169271 | treatment, ISO PMID:2492102
- Il20: ISO PMID:20722035
- Il2ra (interleukin 2 receptor, alpha chain): ISO PMID:17928458
- Il33: ISO from CTD PMID:20472598
- Il4: ISO from CTD PMID:10444273; ISO PMID:16869003 | treatment, ISO PMID:23140046; ISO PMID:23972727
- Il6: ISO from CTD PMID:20131233 | treatment, IDA PMID:10381487; ISO PMID:23503893; ISO PMID:24028507; 1 more
- Il6st: ISO PMID:20626857
- Itga4: treatment, ISO PMID:12969328
- Itgb2: ISO PMID:8881759
- Itgb3: ISO PMID:16869003
- Jag1: IMP PMID:19265135
- Jak1: treatment, ISO PMID:29452839
- Jak2: treatment, IMP PMID:22339472; ISO PMID:22800927; ISO PMID:23711144
- Jak3: treatment, IMP PMID:18234077; ISO PMID:21434883; ISO PMID:25762693
- Kcnn4: ameliorates, IMP PMID:25131209
- Klkb1: ISO PMID:22739815; ISO PMID:9783057
- Kng2: ISO PMID:1996642
- Kyat1: ISO PMID:16984225
- Lep (leptin): ISO from CTD PMID:15142272
- Lgals3: ISO PMID:16507131
- Map3k5: ISO PMID:16331767
- Mif: ISO PMID:10765927
- Mir146: IEP PMID:22660635
- Mir152: ISO from CTD PMID:25194984; ISO PMID:25194984
- Mir23b: IEP PMID:22660635 | treatment, IMP PMID:22660635
- Mir26a-1: ISO from CTD PMID:24423102
- Mmp13 (matrix metallopeptidase 13): treatment, IEP PMID:24244039; ISO PMID:11435459
- Mmp1a: ISO PMID:21108488; ISO PMID:21288455; ISO PMID:24011916
- Mmp1b: ISO PMID:21108488
- Mmp3: IEP PMID:20703013; ISO from CTD PMID:20974942; ISO PMID:24244039 | treatment, IEP PMID:24244039; ISO PMID:21679445; ISO PMID:24011916
- Mmp9 (matrix metallopeptidase 9): ISO PMID:17463159
- Mpo: ISO from CTD PMID:22450443
- mt-Atp8 (ATP synthase 8, mitochondrial): susceptibility, IAGP PMID:19759059
- Mtor: treatment, ISO PMID:22391142
- Myd88: IMP PMID:20131263
- Myod1: treatment, ISO PMID:23781298
- Myog: treatment, ISO PMID:23781298
- Ncf1 (neutrophil cytosolic factor 1): severity, ISO PMID:12461526
- Nod2: IMP PMID:20131263; IMP PMID:21424514
- Nos2: IEP PMID:21880869; ISO PMID:12826065
- Nos3: treatment, ISO PMID:29337196
- Npsr1 (neuropeptide S receptor 1): treatment, ISO PMID:24884567
- Nqo1: severity, IMP PMID:16905546
- Nr1h2 (nuclear receptor subfamily 1, group H, member 2): IMP PMID:21859686
- Nr1h3: IMP PMID:21859686
- Nr3c1: treatment, ISO PMID:30967782
- Nras: ISO PMID:18706093
- Nts: ISO PMID:8518953
- Orm1: ISO PMID:16166348
- P2ry12: ISO PMID:22028806
- Pam: ISO PMID:17138865
- Parp1: severity, IMP PMID:16356201
- Pdyn: treatment, ISO PMID:25102697
- Pecam1: IDA PMID:21982514; IEP PMID:22548760 | severity, IMP PMID:14613294
- Pgf: IMP PMID:19180491
- Pik3cd: IMP PMID:18412166
- Pik3cg (phosphatidylinositol-4,5-bisphosphate 3-kinase catalytic subunit gamma): IMP PMID:18412166; IMP PMID:20374644
- Plau: IMP PMID:20973954
- Pomc (pro-opiomelanocortin-alpha): treatment, ISO PMID:25102697
- Prdm1: ISO from CTD PMID:36181686
- Prkaa1: ISO from CTD PMID:40010574
- Prkaa2: ISO from CTD PMID:40010574
- Ptch1: treatment, ISO PMID:25821409
- Ptger2: disease progression, ISO PMID:11207665 | treatment, ISO PMID:29473135
- Ptger4: ISO from CTD PMID:18287210 | disease progression, ISO PMID:11207665 | treatment, IMP PMID:20423341; ISO PMID:18287210; ISO PMID:29473135
- Ptges: ISO PMID:12707354
- Ptges3: ISO PMID:12707354
- Ptgir: disease progression, ISO PMID:11207665
- Ptgs1: ISO PMID:22289897
- Ptgs2: IEP PMID:21765105; ISO PMID:18758904; ISO PMID:22289897
- Ptpn22: ISO PMID:24998229
- Rag2: ISO from CTD PMID:20974942
- S100a8: ISO PMID:8343166
- S100a9: ISO PMID:8343166
- Saa1: ISO from CTD PMID:15944321
- Serpinc1: ISO PMID:22781611
- Sfrp4: ISO from CTD PMID:25194984
- Shh: treatment, ISO PMID:25821409
- Slc11a1: severity, IAGP PMID:17122779
- Slpi: ISO PMID:9744360 | treatment, ISO PMID:10449524
- Smad3: treatment, ISO PMID:28501981
- Smo (smoothened, frizzled class receptor): treatment, ISO PMID:25821409
- Socs3: ISO PMID:16507131
- Spn: ISO PMID:7927732
- Stat1: ISO PMID:14674010; ISO from CTD PMID:15188379
- Stat3: ISO from CTD PMID:15188379 | treatment, ISO PMID:23711144
- Tac1: ISO from CTD PMID:9259450
- Tgfb1: ISO PMID:29763498
- Tgfbr2: ISO PMID:9010265
- Thbd: IMP PMID:16879225
- Timp4: ISO PMID:12483743
- Tjp1: ISO PMID:18848892
- Tlr2 (toll-like receptor 2): IMP PMID:20131263; ISO PMID:21725847 | treatment, ISO PMID:30841475; ISO PMID:32186105; ISO PMID:32945496
- Tlr3: ISO PMID:20500834
- Tlr4: treatment, ISO PMID:30841475
- Tnf: ISO PMID:19169271; ISO from CTD PMID:19203382; ISO PMID:24394943 | treatment, ISO PMID:21690068; ISO PMID:23052485; ISO PMID:23140046; 2 more
- Tnfrsf11b: ISO PMID:16696922; ISO from CTD PMID:23333834 | treatment, ISO PMID:24066131
- Tnfrsf1a: treatment, IMP PMID:20370892; ISO PMID:21690068; ISO PMID:23052485
- Tnfrsf1b: ISO PMID:21463515 | treatment, ISO PMID:21690068; ISO PMID:23052485
- Trpv2: treatment, IMP PMID:25869297
- Txndc5: ISO from CTD PMID:23326410
- Tymp: ISO from CTD PMID:39732205
- Vegfa: ISO from CTD PMID:26221077
- Vim: ISO PMID:7516431
- Vip: IMP PMID:21998117; ISO PMID:19055696
- Xdh: ISO PMID:25870945
- Xylt1: ISO PMID:19001053
